# MP_ABNORMAL_CRANIOFACIAL_BONE_MORPHOLOGY

Organism: Mus musculus
Source: MSigDB 2026.2.Mm, Mammalian Phenotype Ontology

any structural anomaly of the cranial or facial bones

Members (854):
Fbn2, Pax9, Dspp, Lztr1, Nog, Mgrn1, Insig1, Gmds, Spred1, Zfand5, Acvr2a, Csf1r, Egr2, Sp8, Gbx2, Dlx1, Alx1, Adgrf2, Hmgb1, Thrb, Alpl, Dscam, Hapln1, Mtf2, Tchp,
Ihh, Six2, Wnt1, Mecom, Jag2, Trps1, Chd1, Samm50, Tfpi, Sox11, Hand2, Prrc2b, Vax1, Ctsl, Foxn3, Mmp20, Cplane2, Zzef1, Wdr11, Errfi1, Klk15, Rogdi, Xpnpep1, Kat6a, Bbx,
Edaradd, Fam219a, Adamts3, Pnisr, Acan, Sgpl1, Anxa1, Ambra1, Pcsk6, Gm5544, Tpp1, Col2a1, Rlbp1, Pou3f4, Sf3b4, Stk10, Wwtr1, Evc, Mmp21, Clcn5, Il1r1, Foxc1, Pitx2, Robo1, Ttc28,
Aldh1a3, Tgfa, Mecp2, Snx10, Pmm2, Wiz, Rbbp7, Pitx1, Fgf10, Smg9, Wdr72, Cebpb, Jkamp, Mex3b, Evc2, Sim2, Dyrk2, Slco4c1, Dlx1as, Tgds, Crim1, Zic3, Il4, Prkra, Mafb,
Kptn, Bmper, Prss47, Hoxd1, Trp53bp2, Sp3, Dnmt3b, Fgfr1, Rims4, Slx4, Slc6a5, Brat1, Fgfrl1, Kcnj13, Dmrt2, Ccl2, Sh3pxd2a, Fign, Cir1, Dlx6, Fbxw16, Ppt1, Smoc1, Dusp6, Pax1,
Sox9, Arid5b, Hdac4, Tbx22, Fyn, Tgfb1, Tmem132a, Sp6, Col10a1, Ism1, Suco, Hnrnph2, Gtf2ird1, E2f6, Cachd1, Brd2, Nubp2, Mks1, Tead1, Tbx15, Psen1, Llgl1, Gldc, Sla2, Nkd1,
Kat14, Sik3, Abhd5, E2f4, Ybx1, Nme5, Mnt, Pak1ip1, D930028M14Rik, Tub, Hyal2, Ccn2, Pibf1, Ccn3, Ssr2, Cpap, Arhgap29, Dmp1, Tmem161b, Tgif1, Twist1, Msx2, Rara, Krtap9-5, S1pr2,
Dph1, Foxh1, Gmpr, Foxa2, Lmo4, Bmp7, Pappa2, Kl, Mir92-1, Hoxb8, Otulin, Scube3, Myo10, Bicd2, Zfp366, Pgap1, Trim37, Meis3, Atmin, Mast4, Trim71, Agpat2, Ascl5, Col11a2, Tmem67,
Cobll1, Tceanc2, Fgfr2, Stk36, Nisch, Dhrs3, Dpp9, Mbtd1, Nfic, Rpl38, Prickle1, Vwde, Fancc, Kras, Smarca4, Pole4, Chtop, Ngfr, Kdm6a, Ap2b1, Etnppl, Ift140, Slc35a3, Wwp2, Barx1,
Shox2, Mmp2, Klk11, Lmx1b, Socs7, Hoxa3, Ulk4, Gas2l2, Tacc3, Cbx2, Stra6, Jam3, Akr1a1, Nabp2, Cyb561, Pth1r, Dkk1, Fam227b, Xrcc5, Fanci, Enpp1, Nfix, Lrp4, Pdcd6ip, Gfpt2,
Hmga2, Dlx2, Nfam1, Pou3f3, Shh, Relt, Itch, Hras, Myzap, Prkar1a, Tnf, Esyt1, Il12b, Dnai1, Cdx1, Asap1, Cdkn1b, Hcfc1, Sc5d, Klhl25, Cited2, Cfap206, Tnfrsf11a, Gnl1, Cbx5,
Strada, Cyp2e1, Ska1, Ptch1, Atpaf2, Mthfd2, Prdm8, Tmem107, Pbx3, Pfas, Lama2, Nipbl, Trappc10, Map3k11, Fbln1, Os9, Tgfb2, Smpd3, Grb2, Slc38a10, Baiap2, Ltbp3, Wdr19, Ifitm5, Ddr1,
Gas1, Nsd2, Ssbp3, Miga2, Src, Spry4, Gusb, Fmc1, Nosip, Peds1, Tnfsf11, Cdo1, Glg1, Nf2, Mink1, Jmjd4, Lamb3, Scube1, Ppp2r1b, Mn1, Ednrb, Mettl5, Braf, Kif6, Atr,
Hhat, Bex3, Cfap54, Nell1, Pex2, Nos2, Lbr, Msx1, Col27a1, Crkl, Otx2, Fam20c, Hoxa2, Memo1, Lef1, 4930453N24Rik, Wnt5a, Slc25a1, Flnb, Hbs1l, Scyl1, Qsox1, Dlx5, Cplane1, Cpne7,
Dpcd, Dnmt3a, Fhip1b, Vps25, Itga11, Tfap2a, Nxn, Smg1, Ptk7, Rhobtb3, Schip1, Wsb2, Mmp16, Napa, Nek1, Eda, Ehbp1l1, Notum, Msi1, Csgalnact1, Tmco1, Bmp3, Atf4, Alx4, Sh3pxd2b,
Trabd2b, Abi3bp, Crebbp, Golph3, Fbxw15, Med31, Tom1l2, Pthlh, Tcf15, Cycs, Foxg1, Slc4a2, Sirt1, Tnfrsf11b, Sox5, Fgf18, Tppp3, Dnah11, Nkx2-3, Chsy1, Nectin3, Tyrp1, Ror2, Piga, Akap9,
Cdk10, Ambn, Vegfa, Impa1, Eif3k, Dmrt3, Gli2, Apaf1, Med13l, Rai1, Ypel2, Hspg2, Dbn1, Ide, Foxf2, Setd5, Fbn1, B3glct, Odaph, Ndst1, Jhy, Pdss2, Phip, Gpc3, Eml1,
Cdh3, Duoxa2, Nme7, Lgr6, Phex, Ehd1, Smoc2, Fkrp, Chst14, Gad1, Ptpn9, Frem2, Tet1, Cbx1, Trex1, Hoxa1, Kcnn4, Acp4, Fos, Cdkn1c, Inhba, Ccnd2, Hmx1, Foxn4, Apc,
Cnbp, Nfe2, Rarg, Mitf, Nppc, Tmem94, Zic5, Bnc2, Ddr2, Limk2, Axin2, Tmem53, Celsr1, Kcnj2, Tbx10, Bmp1, Morc2a, Fst, Lpar4, Hoxd3, Hdac8, Gzmb, Chuk, Isx, Kmt2d,
Ccdc154, Slc39a13, Ppib, Rpl5, Tent5a, Adamts17, Csf1, Thra, Slc26a4, Megf8, Sirt6, Amtn, Klk4, Atp11a, Pdpk1, Rps6ka3, Rspo2, Chaserr, Cyp27b1, Traf6, Sox3, Pdgfrb, Abcg5, Zfp521, Pax3,
Sostdc1, Pth, Samd1, Fbxo11, Fgf13, Eya4, Pabir2, Ncoa3, Exoc3l2, Ccdc39, Colec10, L1cam, Sufu, Atxn1l, Fbxw20, Dnm3os, Ski, Dhx35, Slc4a4, Bmp4, Nectin1, Hsp90aa1, Amelx, Atg4b, Ccp110,
Wnt10a, Shroom3, Flvcr1, Prkg2, Wnt9a, Rnd3, Peak1, Fam20a, Tcf7l2, Pcgf2, Ctsk, Cyp26b1, Wac, Ece1, Itgb1, Zc2hc1b, Chd7, Slc10a7, Cabp5, Fig4, Chrd, Actn4, Pax8, Spef2, Lztfl1,
Sumf1, Asxl1, Psph, Dock1, Slc27a4, Kremen1, Ccnd1, Edar, Il10, Rnf168, Bmp5, B9d2, Csnk1g3, Dnaaf11, Prrx1, Hectd1, Ednra, Chst11, Tcirg1, Slc35d1, Zfhx4, Creb3l2, Axin1, Drc1, Foxi1,
Trip6, Hoxd4, Dctn5, Cdc73, Fuz, Zdhhc20, Pou1f1, Ano5, Ift56, Lmna, Adcy9, Ostm1, Odad3, Spry2, Parva, Idua, Foxi3, Raf1, Foxc2, Antxr1, Lama5, H13, 4933402N03Rik, Pkhd1, Fgf20,
Aff3, Col11a1, Hipk2, Zfp950, Rgs2, Agap1, Gjb2, Csrnp1, Fgfr3, Gt(ROSA)26Sor, Cfap70, Pdgfc, Esrp1, Lhx5, Otub1, Ccdc90b, Dync2i1, Cdk5rap2, Rgma, Lrp6, Efnb1, Map2k1, Egfr, Arl6, Tyro3,
Bbs5, Lamc2, Lama3, Six1, Amer1, Col1a1, Trip11, Fam83h, Igf1r, Gsk3a, Twsg1, Plxnd1, Hsd17b4, Tyk2, Rarb, Oas1c, Arsb, Smad2, Ifng, Myh10, Sgsh, Pias1, Six3, Polr1b, Dlg1,
Ehmt1, Trp63, Clock, Abl1, Enam, Cyp51, Ddc, Erf, Cep55, Zfat, Cep290, Dll3, Nfe2l2, Nphp3, Gpc6, Hoxb1, Sfn, Dnaaf4, Ctnnb1, Gdf6, Lrrk1, Pkd1, Slc26a2, Jarid2, Dip2a,
Ftl1, Bcorl1, E330023G01Rik, Dnah5, Lmx1a, Hydin, Mtmr9, Gja1, Tmem216, Pvr, Trp73, Tbx18, Dym, Eya1, Ift25, Runx2, Papss2, Prtg, Cdc42, Ankrd11, Cfap45, Sparc, Slc24a4, Tnn, Asphd1,
Rpgrip1l, Ids, Frem1, Zmpste24, Edn1, Prdm16, Cnpy2, Cacna1s, Cgrrf1, Pbx1, Adam23, Otud7a, Mmp14, Spi1, Phc1, Grem2, Ano6, Gkn1, Ift80, Gadl1, Satb2, Xylt1, Sra1, Htt, Nsun2,
Sypl1, Baz1b, Col18a1, Casp3, Gata3, Hmgxb3, Sh3bp2, Isl1, Bcl11b, Ank, Diaph1, Irx1, Pdgfra, Fras1, Rsph9, Gli3, Cyb5d1, Pax6, Gabrg1, Rfng, Klf2, Clcn7, Pcm1, Ptpn11, Ccdc57,
Loxl3, Pkdcc, Gjb6, Lrig3, Mir140, Grhl2, Brd4, Naglu, Stag1, Adamtsl2, Zeb1, Slc25a21, Cnnm4, Trpv4, Ryr1, Daam2, Adamts2, Irf6, Camk4, Ssu2, Mboat7, Disp1, 4933434E20Rik, Lpar1, Gsc,
Runx3, Hat1, Ift88, Pigv, Ctnnbip1, Dcaf5, Plcb1, Hic1, Cdk4, Ropn1l, Lmnb1, Mbd5, Slc6a3, Ift27, Cetn2, Tmem273, Ccdc14, Dvl3, Uros, Fbxw18, Pds5b, Dnase1l2, Tbx1, Nedd4, Itgb1bp1,
Naa10, Dync2h1, E2f5, Rasl11b, Cask, Psip1, Npr2, Fanca, Postn, Npr3, Ogt, Alkbh1, Lrp5, Kat6b, Osr2, Sos1, Fgf9, Dcn, Pex11b, Cacna1c, Eif4h, Mfsd12, Npepps, Ltbp1, Recql4,
Ibsp, Cdon, Tcof1, Coro1c, Tshz1, Thpo, Otx1, Ryk, Slc20a2, Pygo2, Lyn, Ddx10, Nkx3-2, Pax7, Ptbp2, Pign, Hcfc2, Bnip2, Eps8l3, Lrp2, Marcks, Ift57, Cxxc5, Sall4, Tiparp,
Gcn1, Itgb6, Cbfb, Emx2

Exact source: MP:0002116
